# mycosis fungoides

Organism: Mus musculus
Source: Alliance of Genome Resources disease annotations
Evidence codes: IEA electronic annotation

A chronic, malignant T-cell lymphoma of the skin. In the late stages, the LYMPH NODES and viscera are affected.

Associated genes (4):
- Clu (clusterin): marker via orthology, IEA based on CLU (Hsa)
- H2-Ab1 (histocompatibility 2, class II antigen A, beta 1): implicated via orthology, IEA based on HLA-DQB1 (Hsa)
- Hif1a (hypoxia inducible factor 1, alpha subunit): marker via orthology, IEA based on HIF1A (Hsa)
- Sod2 (superoxide dismutase 2, mitochondrial): marker via orthology, IEA based on SOD2 (Hsa)

Identifier: DOID:8691
Synonyms: MF; mycosis fungoides lymphoma
Parent terms: is a primary cutaneous T-cell non-Hodgkin lymphoma
